GO term: calcium import into the mitochondrion
Species: Dictyostelium discoideum
Database: Gene Ontology annotations
Description: A process in which a calcium ion (Ca2+) is transported from the cytosol into the mitochondrial matrix.
Identifier: GO:0036444
Synonyms: calcium ion transmembrane import into mitochondrion; mitochondrial calcium uptake
Parent terms: is a mitochondrial calcium ion transmembrane transport
Aspect: biological process
Evidence codes: IBA biological aspect of ancestor; IEA electronic annotation; IMP mutant phenotype

Genes annotated directly (2):
- DDB_G0286429 (hypothetical protein): involved in, IMP PMID:24889638; IMP PMID:31394096; IBA; IEA
- DDB_G0287825 (hypothetical protein): involved in, IBA
